Organism: Homo sapiens
Source: Harmonizome dataset GO Biological Process Annotations 2025
Set type: biological process
Association: gene-biological process associations from curated gene annotations
Measurement: association by literature curation

Genes (12):
- PARP16 (poly(ADP-ribose) polymerase family member 16)
- NAMPT (nicotinamide phosphoribosyltransferase)
- NUDT12 (nudix hydrolase 12)
- PPY (pancreatic polypeptide)
- PTGIS (prostaglandin I2 synthase)
- SLC5A8 (solute carrier family 5 member 8)
- PARP9 (poly(ADP-ribose) polymerase family member 9)
- NAXD (NAD(P)HX dehydratase)
- PARP10 (poly(ADP-ribose) polymerase family member 10)
- MTAP (methylthioadenosine phosphorylase)
- SLC22A13 (solute carrier family 22 member 13)
- NNMT (nicotinamide N-methyltransferase)

Gene list: nicotinamide riboside metabolic process
The chemical reactions and pathways involving nicotinamide riboside, the product of the formation of a glycosidic bond between ribose and nicotinamide. (Gene Ontology, GO_0046495)
Link: http://amigo.geneontology.org/amigo/term/GO:0046495
